Curated Gene Ontology annotations of one organism
Evidence codes: ISS sequence or structural similarity

mitochondrial inner membrane (cellular component, GO:0005743)
- MT-CYB (Cytochrome b): located in, ISS

Organism: Ctenomys mendocinus
